# actin filament severing

Organism: Gallus gallus
Source: Gene Ontology annotations
Aspect: biological process
Evidence codes: IBA biological aspect of ancestor; IEA electronic annotation; ISS sequence or structural similarity

The process in which an actin filament is broken down into smaller filaments.

Genes annotated directly (4):
- VIL1 (villin 1): involved in, IBA; IEA; ISS
- FMNL1 (formin like 1): involved in, IEA
- SCIN (scinderin): involved in, IBA; IEA
- GSN (gelsolin): involved in, IBA; IEA

Genes annotated directly: involved in, IBA (6):
SVIL DSTN FLII CFL2 VILL CAPG

Further genes annotated to more specific terms (1):
GMFB

Identifier: GO:0051014
Synonyms: F-actin severing
Parent terms: is a actin filament-based process
Child terms with annotated genes: actin filament debranching (1)
